Blood expression cluster 13: Non-specific - Mitochondria
Homo sapiens, Human Protein Atlas

Genes (458):
ATF4, UCP2, ZGRF1, EMILIN1, GANAB, TARBP2, TRIM22, RAD51AP1, UPF3A, RFNG, IVD, UBR3, NAPSA, NUP85, MRPL24, EFNA4, WDR77, SAC3D1, DNM1L, AKIP1, NDUFB11, HS3ST3A1, TMX1, RNF170, TMPRSS13,
NME1-NME2, ANKRD16, PMS2, AARSD1, BLTP2, CNDP2, BLOC1S6, FAHD2A, SMARCB1, DYRK1B, HDHD5, TBC1D10B, CD99, PLS3, ALG2, BZW2, COQ4, COX5A, TMEM86B, ABCB7, ESD, SEH1L, SH3TC1, SAMM50, MTCH2,
HRAS, PHPT1, VASH2, MTFR2, UQCC2, ENTPD6, DLGAP3, RIOX2, TARS2, ALYREF, DPP7, TRIT1, ABCF2, MCCC2, TOP3B, MRPL21, ATP5F1A, EIF2B3, MRPL45, OLA1, MDH2, NDUFA9, ENTPD7, YIF1A, ALG10,
SLC22A5, SKIC8, COMMD3, SLC33A2, RAB3A, POGK, CES4A, EBNA1BP2, XPO1, AKR7A2, MRPL58, SRSF7, PRPF31, CHID1, C1QBP, CPSF3, TRMT10A, EIF4A3, EXOSC5, NDUFS4, OVCA2, ATF6B, TMEM101, ZNF706, TMEM39B,
ALG14, DNAJC11, NUP62, CLUH, ADCY3, ABCC10, MRPS28, ATP5MG, COMMD1, CKS1B, PSMD14, TIMM50, PRKRA, TRMT1, HSD17B6, KEAP1, SSR3, HUS1, FOXRED1, SND1, LARP4, USP46, NOC4L, LMF1, FLYWCH2,
H3C6, NONO, STMN1, UBAP2, UBE2K, PTRH2, DPP9, RRP9, NME1, CALR, PIP5K1C, KLC4, CTPS1, DNAAF4, SNRPA, ACADS, PRXL2A, ECSIT, OTULIN, RPS28, ACTR5, MTHFD1L, SCFD1, BCAT2, ERCC2,
GOT1, TMEM201, NACA, SEC16A, ISOC2, SLC25A19, NME2, CDH1, USP40, KGD4, SLC17A5, ARL1, MPV17, NUDT6, ZNF593, GYS1, DCPS, GEMIN8, MVD, NDUFAB1, NOMO1, WDR12, RUVBL2, TMTC4, CCT3,
B4GALT3, DECR2, SLC18B1, HNRNPL, STIL, TP53, GOT2, FBXO16, NIPA1, PEMT, DOCK7, PIGQ, ERGIC3, FAM234B, LOC112694756, PPRC1, PABPC4, PI4K2A, CYC1, MRPS10, ZNF527, XTBD1, UTP3, PRDX6, SLC25A14,
RAP1GDS1, RHBDD3, PPHLN1, PTPN2, MRPL16, QTRT1, TMEM18, MDFIC, FKBP7, SLC4A2, ATG4B, POLR3H, APRT, STX18, RPL7L1, ETHE1, TEDC2, NBAS, PHLDB3, CCDC86, ZBTB46, MRI1, SREBF2, CCT7, PSMA3,
PAXIP1, POLA2, NHP2, QDPR, SMN2, UAP1L1, TFRC, KANK1, FLAD1, ZDHHC24, INF2, UBE2G2, IFI27L1, ZNF561, SLC23A2, PPA2, PHB2, RBBP4, CENPW, PACS2, NOL6, PLEKHG4, GGCT, HDDC3, ELP2,
FTSJ3, RUFY3, SLC35B1, NT5DC3, CKS2, NT5DC2, PSMB5, EHHADH, NMRAL1, VCF2, TIMM23, SFPQ, GPN2, SLC25A6, TRAF4, ALG1L2, ELK1, SNRPD1, PPIA, KDELR1, COX16, FAM156B, HADH, RTN4IP1, TRAM1,
TOB2, SLC7A1, ATP2A1, APIP, SRSF2, FBH1, MRPS7, CAMSAP1, ATAD3A, PABPC1, SLFN11, DAZAP1, WBP1, ABCB10, SNRPB, SREK1IP1, EIF5A, HINT2, POP5, WNT10A, GGH, DNAJC7, CYB5R5, ANKRD39, ITPA,
SSR4, GTF2H5, SDHC, WDR18, ALG5, SPAG6, RPL26L1, AP1AR, AHCY, RWDD2A, TMA16, FAM174B, TRA2B, FAM53A, TMEM230, SMIM15, NTHL1, AP1S1, RBMS3, PSMA1, CASZ1, QARS1, RNF26, SMCR8, PTGES2,
PRPF8, ATP5MC3, EIF2A, EIF3L, EIF4EBP3, FUT7, LPXN, BCCIP, ZNF517, HERPUD1, CENPO, GATD3, IMMT, GMPPB, TPRN, SLC38A12, NUTF2, TXN2, PIGF, MYO1E, DPH2, ATRAID, PLEKHG2, PPIAL4A, MRPL12,
PCCB, ERAL1, STK16, MVK, LRRC27, PRMT6, CDC6, FAF2, COA4, MRPL3, HAUS1, EIF3M, TRAPPC2L, ALG3, WDR54, NCKIPSD, RELL2, LAS1L, RTEL1, RBM3, ENSG00000273047, HSD17B10, TMEM42, ZNF789, CYP51A1,
SLC9A7, ZNRF2, ABCB8, TMEM161A, NDRG1, ARHGAP31, RAP2A, HS3ST3B1, GOLGA3, TUFM, SLC27A4, ATP5MF-PTCD1, MX1, MAP4K1, OSBPL7, POMC, DRC8, MRPL4, PMEPA1, IFT172, EEF1AKMT4, PES1, SLC5A6, IMP4, CLNS1A,
AFG2A, SRSF3, COX7A2L, ALKBH3, SLC30A9, UHRF1, DCAKD, NDUFV1, RIOK2, WARS2, APOO, ATP5MC1, BRCA2, SMIM30, DUS3L, PACRGL, TBCA, SEM1, TXLNA, STOML2, PCBD1, MRPL15, TMEM126A, MRPL36, NENF,
EFNA4-EFNA3, MAGED4B, HMMR, HMBS, FH, JMJD8, SUMF2, ACOX3, RNF31, DPAGT1, PC, EIF2S3, UTP6, HIKESHI, TKFC, ERI3, C2orf81, SZT2, DPH1, THOC6, C5orf15, COX6A1, CHEK2, PSMB4, CCT2,
MYL6B, SRSF1, PRMT5, KPNA6, SLC38A6, GINS3, FEM1A, NDRG2
